# inositol-1,4,5,6-tetrakisphosphate 3-kinase activity

Organism: Arabidopsis thaliana
Source: Gene Ontology annotations
Aspect: molecular function
Evidence codes: IDA direct assay; IEA electronic annotation

Catalysis of the reaction: 1D-myo-inositol 1,4,5,6-tetrakisphosphate + ATP = 1D-myo-inositol 1,3,4,5,6-pentakisphosphate + ADP + H+.

Genes annotated directly (2):
- IPK2BETA (inositol polyphosphate kinase 2 beta): enables, IDA PMID:25846941; IEA
- IPK2a (inositol polyphosphate kinase 2 alpha): enables, IDA PMID:25846941; IEA

Identifier: GO:0000824
Synonyms: inositol 1,4,5,6-tetrakisphosphate 3-kinase activity
Parent terms: is a inositol tetrakisphosphate kinase activity
